Disease: Vacuolated lymphocytes
Species: Homo sapiens
Database: DisGeNET, all sources
UMLS: C1836855
Class: Finding

Score 0.1 to 0.3 (8):
AGA CLN3 FUCA1 GLB1 LIPA MAN2B1 NEU1 SLC17A5
